ribokinase activity
Xenopus tropicalis, Gene Ontology annotations

Catalysis of the reaction: ATP + D-ribose = ADP + D-ribose 5-phosphate.

Identifier: GO:0004747
Parent terms: is a phosphotransferase activity, alcohol group as acceptor; is a carbohydrate kinase activity
Aspect: molecular function
Evidence codes: IBA biological aspect of ancestor; IEA electronic annotation

Genes annotated directly (1):
- rbks (ribokinase): enables, IEA; IBA
